Gene list: Migraine Variant
Species: Homo sapiens
Database: Enrichr library DisGeNET
Set type: genes associated with a disease
Resource: https://www.disgenet.org

Genes (11):
- ESR1 (estrogen receptor 1)
- SUGCT (succinyl-CoA:glutarate-CoA transferase)
- HTR2A (5-hydroxytryptamine receptor 2A)
- TGFBR2 (transforming growth factor beta receptor 2)
- CALCA (calcitonin related polypeptide alpha)
- PRDM16 (PR/SET domain 16)
- FHL5 (four and a half LIM domains 5)
- MFN1 (mitofusin 1)
- LRP1 (LDL receptor related protein 1)
- HTR7 (5-hydroxytryptamine receptor 7)
- TRPM8 (transient receptor potential cation channel subfamily M member 8)
